Organism: Homo sapiens
Source: miEAA, NPInter mature

microRNAs (17):
- hsa-miR-126-3p
- hsa-miR-141-3p
- hsa-miR-21-3p
- hsa-miR-210-3p
- hsa-miR-217-5p
- hsa-miR-3130-3p
- hsa-miR-34a-3p
- hsa-miR-34c-3p
- hsa-miR-4270
- hsa-miR-4302
- hsa-miR-449a
- hsa-miR-449b-3p
- hsa-miR-579-3p
- hsa-miR-656-3p
- hsa-miR-663b
- hsa-miR-664a-3p
- hsa-miR-889-3p

microRNA set: FGFRL1
